# hsa-miR-708

Organism: Homo sapiens
Source: Harmonizome dataset TargetScan Predicted Conserved microRNA Targets
Set type: microRNA
Association: target gene-microRNA associations predicted using conserved miRNA seed sequences
Measurement: association by computational motif search

microRNA 708. microRNAs (miRNAs) are short (20-24 nt) non-coding RNAs that are involved in post-transcriptional regulation of gene expression in multicellular organisms by affecting both the stability and translation of mRNAs. miRNAs are transcribed by RNA polymerase II as part of capped and polyadenylated primary transcripts (pri-miRNAs) that can be either protein-coding or non-coding. The primary transcript is cleaved by the Drosha ribonuclease III enzyme to produce an approximately 70-nt stem-loop precursor miRNA (pre-miRNA), which is further cleaved by the cytoplasmic Dicer ribonuclease to generate the mature miRNA and antisense miRNA star (miRNA*) products. The mature miRNA is incorporated into a RNA-induced silencing complex (RISC), which recognizes target mRNAs through imperfect base pairing with the miRNA and most commonly results in translational inhibition or destabilization of the target mRNA. The RefSeq represents the predicted microRNA stem-loop. [provided by RefSeq, Sep 2009] (NCBI Entrez Gene Database, 100126333)

Genes (207):
GARRE1, SLC37A4, SLC44A5, AS3MT, RPRD1A, NFE2L2, GPM6A, RNF150, HOXB3, WIPF2, EN2, FOXJ3, RAP1B, MCM9, KPNA4, INTS7, SEMA4C, RHO, SSRP1, NNAT, SRSF6, DSEL, SLC39A14, SETDB1, SLC31A1,
RBBP5, CFAP97, FAM217B, CHL1, CANT1, FBXO40, MTCP1, DCAF10, TMEM200B, OSBPL10, SLC13A3, PSAP, MPL, YWHAZ, POU6F1, TAGAP, SCAF4, MOSMO, DNAJA4, TEX261, TMEM167B, MTSS1, AMIGO1, TXNL1, CNTFR,
SMAD3, STK4, TMEM260, ALG9, GLG1, RAB8B, MARCHF9, CFAP263, ITGB8, RCVRN, HTRA2, HEPH, ETF1, PSMA5, SRPRB, DKK3, LDLRAD3, DDTL, ANKRD52, TMEM92, PRUNE2, CCNL2, DRAM1, NRAS, TTC39A,
GNG12, EYA3, ATPAF1, TNS3, LURAP1L, MARCHF5, CYTH2, NANOS1, SMARCC2, SLAMF6, DCUN1D5, DNAJC18, RARG, EFR3B, PLPPR5, LYPD3, SRSF1, HNRNPC, N4BP1, RAB14, PFKM, CREB1, TLN2, EFNB3, NTM,
BCAM, CDKN1A, CSNK1G1, NLGN2, RORA, JAK1, CAPN6, KIF6, TRNP1, PIANP, ARAF, PARVA, STK24, BSN, SMAD4, IQSEC2, RGS16, IMPDH1, GAPVD1, CASP2, HS2ST1, GON4L, ZBED4, ZC3H11A, ADGRL1,
OTUB1, ATXN1, POM121C, ZC3H7B, RPGRIP1L, THTPA, CRIM1, POM121, GSK3B, EPDR1, DUSP4, PPIE, PPP1R18, VAT1L, ARK2C, DCC, NOL4L, TTBK1, CDC42SE1, CRACD, NAA60, SEMA7A, DYSF, PTPRF, PPP2R3A,
PSMF1, E2F6, GPR88, SBNO1, SHANK2, SF3A1, PITPNM3, FAM135B, ERF, PRTG, FOXN3, SLC7A14, SORT1, CBL, CSF1, TRPS1, CCND3, CCDC6, VAMP2, SHANK3, QKI, SDC1, BRD3, SYT11, GRIP2,
CBX5, FRMPD4, SPRY3, PAFAH1B2, MTMR3, FOXO3, STRN, MDGA1, PDZD4, MASP1, KCNH1, IFFO2, CHTF8, NXF1, TRIM67, SENP1, AAK1, MAP3K13, AMOTL2, NOS1, MAP3K3, SRRM4, SZRD1, IGF2BP1, SSH2,
LUZP1, ANK1, ITPKB, TMEM132B, RFT1, KCNN3, LIF

Link: http://www.targetscan.org/cgi-bin/targetscan/vert_70/targetscan.cgi?mirg=hsa-miR-708
